Organism: Danio rerio
Source: Gene Ontology annotations
Aspect: biological process
Evidence codes: IBA biological aspect of ancestor; IEA electronic annotation; IMP mutant phenotype

Genes annotated directly (3):
- anxa11a (annexin A11a): involved in, IBA
- ect2 (epithelial cell transforming 2): acts upstream of or within, IMP PMID:29486195
- spast (spastin): involved in, IEA

Further genes annotated to more specific terms (17):
anln, aurkb, cep55l, chmp4bb, dchs1b, iqgap2, kif23, klhdc8b, mtmr3, mtmr4, rtkna, rtknb, snx18a, snx9a, snx9b, spire1a, spire2

GO term: cytokinetic process
A cellular process that is involved in cytokinesis (the division of the cytoplasm of a cell and its separation into two daughter cells).
Identifier: GO:0032506
Parent terms: is a cell cycle process; part of cytokinesis
Child terms with annotated genes: assembly of actomyosin apparatus involved in cytokinesis (4); cleavage furrow formation (8); mitotic cytokinetic process (8)
